Gene list: regulation of actin filament bundle assembly
Species: Homo sapiens
Database: Harmonizome dataset GO Biological Process Annotations 2025
Description: Any process that modulates the frequency, rate or extent of the assembly of actin filament bundles. (Gene Ontology, GO_0032231)
Link: http://amigo.geneontology.org/amigo/term/GO:0032231
Set type: biological process
Association: gene-biological process associations from curated gene annotations
Measurement: association by literature curation

Genes (27):
PFN1, ACTG1, ROCK2, ASAP3, ROCK1, SYNPO2, SYNPO2L, VIL1, PFN3, SHANK1, RNASE1, CDC42, PFN2, PTGER4, PRKN, RDX, FHOD1, SLC9A1, CX3CL1, WAS, PLEK, ALMS1, TSC1, SYNPO, SHANK3,
LIMK1, MTSS1
